Organism: Xenopus tropicalis
Source: Gene Ontology annotations
Aspect: biological process
Evidence codes: IBA biological aspect of ancestor; IEA electronic annotation; ISS sequence or structural similarity

Genes annotated directly (3):
- cxcl12 (C-X-C motif chemokine ligand 12): acts upstream of or within, ISS
- ric8a (RIC8 guanine nucleotide exchange factor A): acts upstream of or within, ISS
- cxcr4 (C-X-C motif chemokine receptor 4): acts upstream of or within, IEA; ISS

Genes annotated directly: acts upstream of or within, IEA (1276):
ackr3, ackr4, ackr5, adcyap1r1, adgra1, adgra2, adgra3, adgrb2, adgrd1, adgre1.2, adgrf1, adgrf3, adgrf4, adgrf5, adgrg6, adgrv1, adora2a, adora2b, adora3.3, adra1a, adra1b, adra1d, adra2a, adra2b, adra2c,
adrb1, adrb2, agtr1, agtr2, ancv1r, aplnr, bdkrb2, c3ar1, c5ar1, calcr, calcrl, cartpt, cartptl, casr, cckar, cckbr, ccr10, ccr2, ccr3, ccr6, ccr7, ccr8, ccr9, celsr1, celsr2,
celsr3, chrm1, chrm2, chrm3, chrm4, chrm5, cmklr1, cmklr2, cnr1, cnr2, crhr1, crhr1.2, cxcr2, cxcr3, cxcr3.2, cxcr5, cxcr6, dact3, drd1, drd1c, drd2, drd4, drd5, ednra, ednrb,
ednrb2, f2r, ffar2l, fpr3, fshr, gabbr1, gabbr2, gcgr, gipr, glp1r, glp2r, gna11, gna13, gna14, gna15, gnai1, gnai2, gnai3, gnal, gnao1, gnaq, gnas, gnat1, gnat2, gnaz,
gng13, gng2, gnrhr2, gpbar1, gper1, gpr119, gpr12, gpr12l, gpr132, gpr139, gpr141, gpr146, gpr148, gpr153, gpr156, gpr157, gpr158, gpr161, gpr162, gpr17, gpr173, gpr176, gpr179, gpr180, gpr183,
gpr183.2, gpr19, GPR205A, gpr25, gpr26, gpr27, gpr34, gpr37, gpr37l1, gpr4, gpr4l, gpr6, gpr61, gpr65, gpr68, gpr78, gpr82, gpr83, gpr83.2, gpr84, gpr85, gprc5a, gprc5b, gprc5cl1, gprc5cl2,
gprc6a, grm1, grm2, grm3, grm4, grm5, grm7, grm8, grm8l, hrh1, hrh2, hrh3, hrh4.b2, hrh4.d1, hrh4.e1, hrh4.f1, hrh4.f2, hrh4.f5, hrh4.f6, hrh4.f7, hrh4.g1, hrh4.g2, hrh4.g3, htr1a, htr1b,
htr1d, htr1e, htr1f, htr2a, htr2b, htr2c, htr4, htr5a, htr6, htr7, htr7l, kiss1r, kissr1b, kissr2, lgr4, lgr5, lhcgr, LOC100485069, LOC100485112, LOC100485385, LOC100485431, LOC100485533, LOC100485683, LOC100485882, LOC100485985,
LOC100486128, LOC100486257, LOC100486273, LOC100486283, LOC100486303, LOC100486419, LOC100486441, LOC100486691, LOC100486896, LOC100487239, LOC100487264, LOC100487329, LOC100487510, LOC100487968, LOC100488194, LOC100488505, LOC100488660, LOC100488739, LOC100488863, LOC100488911, LOC100488958, LOC100488963, LOC100489075, LOC100489149, LOC100489151,
LOC100489380, LOC100489421, LOC100489510, LOC100489578, LOC100489755, LOC100489992, LOC100490141, LOC100490165, LOC100490214, LOC100490217, LOC100490312, LOC100490372, LOC100490381, LOC100490485, LOC100490494, LOC100490505, LOC100490558, LOC100490654, LOC100490677, LOC100490735, LOC100490822, LOC100490840, LOC100490841, LOC100490900, LOC100490903,
LOC100490995, LOC100491053, LOC100491170, LOC100491180, LOC100491223, LOC100491331, LOC100491339, LOC100491345, LOC100491388, LOC100491410, LOC100491436, LOC100491497, LOC100491504, LOC100491664, LOC100491698, LOC100491715, LOC100491716, LOC100491800, LOC100491833, LOC100491854, LOC100491885, LOC100491961, LOC100491973, LOC100492004, LOC100492031,
LOC100492137, LOC100492191, LOC100492199, LOC100492238, LOC100492345, LOC100492347, LOC100492511, LOC100492550, LOC100492564, LOC100492627, LOC100492682, LOC100492689, LOC100492853, LOC100492860, LOC100492970, LOC100492996, LOC100493016, LOC100493023, LOC100493136, LOC100493185, LOC100493230, LOC100493298, LOC100493378, LOC100493554, LOC100493683,
LOC100493717, LOC100493940, LOC100493960, LOC100494017, LOC100494197, LOC100494298, LOC100494332, LOC100494404, LOC100494461, LOC100494476, LOC100494498, LOC100494508, LOC100494566, LOC100494622, LOC100494629, LOC100494776, LOC100494787, LOC100494870, LOC100494946, LOC100495033, LOC100495230, LOC100495404, LOC100495545, LOC100495591, LOC100495609,
LOC100495989, LOC100496115, LOC100496130, LOC100496182, LOC100496226, LOC100496339, LOC100496494, LOC100496586, LOC100496596, LOC100496628, LOC100496648, LOC100496693, LOC100496754, LOC100496766, LOC100496805, LOC100496848, LOC100496914, LOC100496966, LOC100497006, LOC100497060, LOC100497126, LOC100497166, LOC100497489, LOC100497626, LOC100497643,
LOC100497670, LOC100497717, LOC100497780, LOC100497794, LOC100497949, LOC100498032, LOC100498105, LOC100498228, LOC100498262, LOC100498296, LOC100498398, LOC100498417, LOC100498444, LOC100498582, LOC101730220, LOC101730405, LOC101730463, LOC101730483, LOC101730588, LOC101730641, LOC101730871, LOC101731100, LOC101731116, LOC101731190, LOC101731462,
LOC101731479, LOC101731730, LOC101731846, LOC101731906, LOC101732030, LOC101732071, LOC101732289, LOC101732303, LOC101732366, LOC101732403, LOC101732687, LOC101732719, LOC101732942, LOC101732946, LOC101732960, LOC101732966, LOC101733014, LOC101733418, LOC101733546, LOC101733632, LOC101733637, LOC101733686, LOC101733694, LOC101733703, LOC101733742,
LOC101733755, LOC101733812, LOC101733830, LOC101733957, LOC101733973, LOC101734033, LOC101734131, LOC101734133, LOC101734388, LOC101734657, LOC101734669, LOC101735142, LOC105945181, LOC105945307, LOC105945311, LOC105945323, LOC105945343, LOC105945350, LOC105945551, LOC105945576, LOC105945589, LOC105945591, LOC105945888, LOC105945898, LOC105946285,
LOC105946290, LOC105946363, LOC105946381, LOC105946390, LOC105946392, LOC105946398, LOC105946401, LOC105946403, LOC105946409, LOC105946411, LOC105946413, LOC105946414, LOC105946420, LOC105946479, LOC105946480, LOC105946953, LOC105946955, LOC105946956, LOC105946957, LOC105946962, LOC105946963, LOC105946966, LOC105946967, LOC105948101, LOC105948102,
LOC105948110, LOC105948111, LOC105948115, LOC105948117, LOC105948119, LOC105948120, LOC105948123, LOC108644698, LOC108644699, LOC108644702, LOC108644783, LOC108644785, LOC108644839, LOC108645134, LOC108645427, LOC108645658, LOC108645659, LOC108645662, LOC108645667, LOC108645668, LOC108646199, LOC108646252, LOC108646253, LOC108646254, LOC108646256,
LOC108646258, LOC108646259, LOC108647711, LOC108648060, LOC108648066, LOC108648068, LOC108648069, LOC108648080, LOC108648104, LOC108648105, LOC108648106, LOC108648107, LOC108648108, LOC108648117, LOC108648152, LOC108648796, LOC108648843, LOC116406490, LOC116406491, LOC116406501, LOC116406594, LOC116406645, LOC116406646, LOC116406798, LOC116406799,
LOC116406801, LOC116406814, LOC116406817, LOC116406818, LOC116406819, LOC116406821, LOC116406823, LOC116406824, LOC116406825, LOC116406826, LOC116406827, LOC116406828, LOC116406829, LOC116407071, LOC116407540, LOC116407794, LOC116407799, LOC116407800, LOC116407840, LOC116407925, LOC116407926, LOC116407993, LOC116408072, LOC116408212, LOC116408260,
LOC116408261, LOC116408329, LOC116408331, LOC116408333, LOC116408345, LOC116408367, LOC116408368, LOC116408369, LOC116408370, LOC116408371, LOC116408372, LOC116408373, LOC116408374, LOC116408377, LOC116408378, LOC116408379, LOC116408380, LOC116408381, LOC116408382, LOC116408383, LOC116408384, LOC116408385, LOC116408386, LOC116408387, LOC116408388,
LOC116408397, LOC116408398, LOC116408399, LOC116408400, LOC116408401, LOC116408402, LOC116408597, LOC116408612, LOC116408620, LOC116408621, LOC116408622, LOC116408623, LOC116408624, LOC116408625, LOC116408626, LOC116408628, LOC116408629, LOC116408932, LOC116408933, LOC116409526, LOC116409527, LOC116409529, LOC116409530, LOC116409573, LOC116409574,
LOC116409575, LOC116409576, LOC116409577, LOC116409579, LOC116409580, LOC116409581, LOC116409582, LOC116409583, LOC116409594, LOC116409595, LOC116409596, LOC116409604, LOC116409605, LOC116409607, LOC116409608, LOC116409613, LOC116409615, LOC116409616, LOC116409620, LOC116409621, LOC116409622, LOC116409629, LOC116409630, LOC116409655, LOC116409745,
LOC116410323, LOC116410510, LOC116410866, LOC116410967, LOC116411002, LOC116411008, LOC116411009, LOC116411010, LOC116411011, LOC116411012, LOC116411013, LOC116411014, LOC116411015, LOC116411016, LOC116411017, LOC116411018, LOC116411019, LOC116411020, LOC116411021, LOC116411023, LOC116411026, LOC116411028, LOC116411029, LOC116411030, LOC116411031,
LOC116411032, LOC116411033, LOC116411034, LOC116411035, LOC116411038, LOC116411039, LOC116411040, LOC116411041, LOC116411042, LOC116411052, LOC116411054, LOC116411093, LOC116411561, LOC116411574, LOC116411580, LOC116411610, LOC116411706, LOC116411746, LOC116411747, LOC116411748, LOC116411749, LOC116412148, LOC116412152, LOC116412154, LOC116412157,
LOC116412160, LOC116412163, LOC116412173, LOC116412178, LOC116412180, LOC116412264, LOC116412266, LOC116412268, LOC116412269, LOC116412271, LOC116412313, LOC116412338, LOC116412341, LOC116412346, LOC116412369, LOC116412370, LOC116412371, LOC116412372, LOC116412373, LOC116412382, LOC116412383, LOC116412385, LOC116412386, LOC116412387, lpar1,
lpar2, lpar3, lpar5, ltb4r, ltb4r2, mc1r, mc2r, mc3r, mc4r, mc5r, mchr1, mchr1.2, mchr2, MGC145330, mtnr1a, nmur1, nmur2, npbwr1, npbwr2, npffr1, npffr2, npsr1, npy1r, npy2r, npy2rl,
npy4r, npy5r, ntsr1, ntsr2, opn6b, oprd1, oprk1, oprl1, oprm1, or10bk1, or10bk1b, or10bk1c, or10bk2, or10bk3, or10bl1, or10bl2, or10bm1, or10bm2, or10bn1, or10bn1b, or10bn2, or10bo1, or10bp1, or10bp1b, or10bq1,
or10br1, or10g2, or11am1, or11am1b, or11am1c, or11am1d, or11am1e, or11am1f, or11am1g, or11am2, or11am3, or11am3b, or11am3c, or11am3d, or11am4, or11an1, or11an10, or11an11, or11an12, or11an13, or11an13b, or11an13c, or11an13d, or11an13e, or11an13f,
or11an13g, or11an13h, or11an14, or11an15, or11an16, or11an16b, or11an17, or11an17b, or11an18, or11an19, or11an2, or11an20, or11an3, or11an4, or11an5, or11an6, or11an7, or11an8, or11an9, or11an9b, or11an9d, or11h4, or11l1, or12d3, or12n1,
or12n1b, or12n1c, or13ap1, or13aq1, or13aq1b, or13aq1c, or13aq1d, or13aq1e, or13aq1f, or13aq1g, or13aq1h, or13aq1i, or13aq2, or13aq3, or13aq4, or13ar1, or13ar1b, or13ar1c, or13ar2, or13ar3, or13ar4, or13ar5, or13as1, or13at1, or13au1,
or13au1b, or13au1c, or13au1d, or13au2, or13au3, or13c2, or13c5, or14ap1, or15a1, or15a1b, or15a1c, or15a1d, or15a1e, or15a1f, or15a1g, or15a1h, or15a1i, or15a1j, or15a1k, or15a1l, or15a1m, or15a2, or15a4, or15a5, or15b1,
or15c1, or15d1, or15e1, or15e1a, or15e1aa, or15e1ab, or15e1ac, or15e1ad, or15e1ae, or15e1af, or15e1ag, or15e1ah, or15e1ai, or15e1aj, or15e1ak, or15e1b, or15e1c, or15e1d, or15e1e, or15e1f, or15e1g, or15e1h, or15e1i, or15e1j, or15e1k,
or15e1l, or15e1m, or15e1n, or15e1o, or15e1p, or15e1q, or15e1r, or15e1s, or15e1t, or15e1u, or15e1v, or15e1w, or15e1x, or15e1y, or15e1z, or15e2, or15e3, or15e4, or15e5, or15f1, or15f1b, or15f1c, or15f1d, or15f2, or15g1,
or15h1, or15h1c, or15h1d, or15h1e, or15h1f, or15h1g, or15h1h, or15h1i, or15h1j, or15h1k, or15h1l, or15h2, or15h3, or15h4, or15i1, or16a1, or16a2, or16a3, or16a4, or16a5, or16b1, or16b1b, or16b1c, or16b1d, or16b1e,
or16b1f, or16b1g, or16b1h, or16b1i, or16b1j, or16b1k, or16b1l, or16b2, or16b2.2, or16b2b, or16b2c, or16b2d, or16b3, or16c1, or16d1, or16d1b, or16d2, or16d3, or16d4, or16d4b, or16d5, or16d6, or16d7, or16e1, or16f1,
or16g1, or16h1, or16h2b, or16h2c, or16i1, or16j1, or16j1b, or16k1, or16k1b, or16l1, or16m1, or16m1b, or16n1, or16o1, or16p1, or16q1, or16q2, or16r1, or16s1, or16t1, or16u1, or1ax1, or1ax2, or1ax2b, or1s1,
or2bd1, or2t2, or2t27, or2t4, or30a1b, or30a1c, or30a1d, or30a1e, or30a1f, or30a1g, or30a1h, or30a2, or30a3, or30a4, or30a4b, or30c1, or30e1, or30f1, or30f1b, or30g1, or31a1, or31a1b, or31a1c, or31a1d, or31a2,
or31a3, or31a4, or4a5, or4bu1, or4e2, or51an1, or51ao1, or51ao2, or52ak1, or52ak1a, or52ak1b, or52ak1c, or52ak1d, or52al1, or52d1, or52k1, or52l1l, or52m1, or52p1l, or55f1, or55f1b, or55f1c, or55f1d, or55f2, or55f3,
or55f3b, or55g1, or55g2, or55h1, or56c1, or5ap2, or5ar10, or5ar11, or5ar11b, or5ar12, or5ar13, or5ar15, or5ar16, or5ar16b, or5ar17, or5ar17b, or5ar18, or5ar19, or5ar20, or5ar21, or5ar21b, or5ar25, or5ar26, or5ar27, or5ar27b,
or5ar28, or5ar28b, or5ar29, or5ar30, or5ar31, or5ar32, or5ar33, or5ar34, or5ar35, or5ar35b, or5ar35c, or5ar35d, or5ar36, or5ar37, or5ar38, or5ar39, or5ar4, or5ar40, or5ar41, or5ar42, or5ar43, or5ar44, or5ar45, or5ar46, or5ar47,
or5ar48, or5ar49, or5ar4b, or5ar4c, or5ar4d, or5ar4e, or5ar5, or5ar50, or5ar51, or5ar52, or5ar53, or5ar54, or5ar55, or5ar6, or5ar7, or5ar8, or5ar9, or5as1, or5au1, or5b12, or5dd1, or5dd1c, or5dd1d, or5de1, or5dj1,
or5dj1b, or5dj1c, or5dj1d, or5dk1, or5dl1, or5dm1, or5dn1, or5dn1b, or5do1, or5do10, or5do10b, or5do10c, or5do2, or5do3, or5do4, or5do4b, or5do4c, or5do4d, or5do4e, or5do4f, or5do5, or5do5b, or5do5c, or5do5d, or5do5e,
or5do5f, or5do6, or5do6b, or5do7, or5do7b, or5do8, or5do8b, or5do8c, or5do8d, or5do8e, or5do9, or5dp1, or5dr1, or5ds1, or5dt1, or5du1, or5dv1, or5f1l1, or5f1l1.2, or5f1l1.3, or5f1l2, or5i1, or5l1, or5m8, or64h1,
or64h2, or64h3, or64i1, or64i1b, or64i1c, or64i2, or64i3, or64i4, or64j1, or64j1b, or64l1, or65a1, or65a1b, or65a2, or65a3, or65a4, or65b1b, or65b2, or65b3, or65b4, or65b5, or65b6, or65b7, or65b8, or6ag1,
or6ai1, or6aj1, or6ak1, or6al1, or6am1, or6b31, or6b32, or6c3, or6c70, or6n2, or6t1, or7c1, or8a1, or8bo1, or8g1, or8u9, p2ry1, p2ry2, p2ry6, prlhr, prokr1, prokr1l, ptgdr, ptger1, ptger2,
ptger3, ptger4, ptgfr, ptgir, pth1r, pth2r, rapgef4, rgs11, rgs17, rgs19, rgs20, rxfp1, rxfp2, rxfp3, rxfp4, s1pr1, s1pr2, s1pr3, s1pr4, s1pr5, sctr, sstr1, sstr2, sstr3, sstr4,
sstr5, t2r10, t2r13, t2r14, t2r15, t2r17, t2r19, t2r2, t2r20, t2r21, t2r22, t2r23, t2r24, t2r25, t2r26, t2r3, t2r30, t2r34, t2r35, t2r36, t2r37, t2r38, t2r4, t2r41, t2r42,
t2r43, t2r46, t2r47, t2r48, t2r49, t2r5, t2r50, t2r52, t2r53, t2r6, t2r8, t2r9, tacr1, tacr3, tas1r1, tas2r13, tas2r39, tas2r4, tas2r43, tas2r45, tas2r7, tas2r8, tbxa2r, tmem145, trhr,
trhr2, trhr3, tshr, uts2r, uts2rl, uts2rl2, uts2rl3, v2ra1, v2ra26, vipr1, vipr2, vmn2r26 (provisional), vn1r1, vn2r1, XB5765047, XB5876791, XB5879808, XB5900534, XB5946328, XB982628, XB991396, XB994602, XB996286, xcr1, xv2r1,
zng1a

Genes annotated directly: acts upstream of or within, IEA | involved in, IBA (144):
- adgrb1
- adgrb3
- adgrd2
- adgre5
- adgrg1
- adgrg2
- adgrg4
- adgrl1
- adgrl2
- adgrl3
- adgrl4
- adora1 (adenosine A1 receptor)
- adora3 (adenosine A3 receptor gene 1)
- adora3.2 (adenosine A3 receptor gene 2)
- arhgef1 (Rho guanine nucleotide exchange factor 1)
- arhgef11 (Rho guanine nucleotide exchange factor 11)
- arhgef12 (Rho guanine nucleotide exchange factor 12)
- avpr1a (arginine vasopressin receptor 1A)
- avpr1b (arginine vasopressin receptor 1B)
- avpr2 (arginine vasopressin receptor 2)
- avpr2c (arginine vasopressin receptor 2C)
- brs3 (bombesin like receptor 3)
- cysltr1 (cysteinyl leukotriene receptor 1)
- f2rl1 (F2R like trypsin receptor 1)
- f2rl2 (coagulation factor II (thrombin) receptor-like 2)
- f2rl3 (F2R like thrombin or trypsin receptor 3)
- ffar2 (free fatty acid receptor 2)
- ffar3 (free fatty acid receptor 3)
- ffar4 (free fatty acid receptor 4)
- galr1 (galanin receptor 1)
- galr2 (galanin receptor 2)
- galr3 (galanin receptor 3)
- ghsr (growth hormone secretagogue receptor)
- gng10 (guanine nucleotide binding protein (G protein), gamma 10)
- gng12 (guanine nucleotide binding protein (G protein), gamma 12)
- gng3 (guanine nucleotide binding protein (G protein), gamma 3)
- gng4 (guanine nucleotide binding protein (G protein), gamma 4)
- gng5 (guanine nucleotide binding protein (G protein), gamma 5)
- gng7 (guanine nucleotide binding protein (G protein), gamma 7)
- gngt1 (guanine nucleotide binding protein (G protein), gamma transducing activity polypeptide 1)
- gngt2 (guanine nucleotide binding protein (G protein), gamma transducing activity polypeptide 2)
- gngt2l (guanine nucleotide binding protein (G protein), gamma transducing activity polypeptide 2 like)
- gnrhr (gonadotropin releasing hormone receptor)
- gnrhr2/nmi (type 2/nmI gonadotropin-releasing hormone receptor)
- gpr101
- gpr135
- gpr142
- gpr143
- gpr143l
- gpr150
- gpr151
- gpr151b
- gpr171
- gpr174
- gpr18
- gpr20
- gpr21
- gpr22
- gpr22l
- gpr35
- gpr45
- gpr50
- gpr52
- gpr63
- gpr75
- gpr87
- gpr88
- grpr (gastrin releasing peptide receptor)
- hcrtr2 (hypocretin (orexin) receptor 2)
- LOC100485135 (succinate receptor 1)
- LOC100485245 (succinate receptor 1)
- LOC100485409 (succinate receptor 1)
- LOC100485723 (5-hydroxytryptamine receptor 1B)
- LOC100487949 (trace amine-associated receptor 4)
- LOC100488258 (trace amine-associated receptor 4)
- LOC100489852 (P2Y purinoceptor 2)
- LOC100490589 (G-protein coupled receptor 35)
- LOC100491797 (P2Y purinoceptor 4)
- LOC100492282 (mas-related G-protein coupled receptor member D)
- LOC100492943 (proteinase-activated receptor 3)
- LOC100494352 (succinate receptor 1)
- LOC100495325 (P2Y purinoceptor 4)
- LOC100495677 (rhodopsin, GQ-coupled b)
- LOC101731041
- LOC101732106 (P2Y purinoceptor 4)
- LOC101733212 (free fatty acid receptor 2)
- LOC105945164
- LOC105947356 (dopamine receptor 2)
- LOC108644815 (free fatty acid receptor 2)
- LOC108648264 (growth hormone secretagogue receptor type 1)
- LOC116406441 (P2Y purinoceptor 2-like)
- LOC116410825 (probable G-protein coupled receptor 139)
- LOC116411741 (mas-related G-protein coupled receptor member H-like)
- LOC116411742 (proto-oncogene Mas-like)
- LOC116411743 (mas-related G-protein coupled receptor member D-like)
- LOC116412424 (neurotensin receptor type 1-like)
- lpar4 (lysophosphatidic acid receptor 4)
- lpar4l (lysophosphatidic acid receptor 4 like)
- lpar6 (lysophosphatidic acid receptor 6)
- mas1
- mas1l
- mlnr (motilin receptor)
- mtnr1al (melatonin receptor type 1A like)
- opn1lw (opsin 1 (cone pigments), long-wave-sensitive)
- opn1sw (opsin 1 (cone pigments), short-wave-sensitive)
- opn1sw2 (opsin 1, short wave sensitive gene 2)
- opn3 (opsin 3)
- opn4 (opsin 4)
- opn4b (melanopsin B)
- opn5 (opsin 5)
- opn6a (opsin 6, alpha)
- opn7b (opsin 7, beta)
- opn8 (opsin 8)
- opnpl [provisonal] (pinopsin-like)
- opnpp (parapinopsin)
- opnpt (parietopsin)
- or5dd2 (olfactory receptor family 5 subfamily DD member 2)
- or5dd2b (olfactory receptor family 5 subfamily DD member 2B)
- or5dd3 (olfactory receptor family 5 subfamily DD member 3)
- oxtr (oxytocin receptor)
- p2ry10 (P2Y receptor family member 10)
- p2ry11 (purinergic receptor P2Y, G-protein coupled, 11)
- p2ry12 (purinergic receptor P2Y, G-protein coupled, 12)
- p2ry13 (purinergic receptor P2Y, G-protein coupled, 13)
- p2ry14 (purinergic receptor P2Y14)
- p2ry4 (pyrimidinergic receptor P2Y, G-protein coupled, 4)
- p2ry8 (P2Y receptor family member 8)
- plcb3 (phospholipase C beta 3)
- plce1 (phospholipase C epsilon 1)
- ptafr (platelet activating factor receptor)
- qrfpr (pyroglutamylated RFamide peptide receptor)
- qrfprl2 (pyroglutamylated RFamide peptide receptor-like 2)
- rgr (retinal G protein coupled receptor)
- rgs6 (regulator of G-protein signaling 6)
- rho (rhodopsin)
- rrh (retinal pigment epithelium-derived rhodopsin homolog)
- sucnr1 (succinate receptor 1)
- taar1 (trace amine associated receptor 1)
- taar3 (trace amine associated receptor 3)
- tmtopn2 (multiple tissue opsin 2)
- tmtopnb (multiple tissue opsin B)
- tmtops (multiple tissue opsin)
- XB5844514 (provisional ortholog of cysteinyl leukotriene receptor 2)
- XB5962511 (provisional ortholog of galanin receptor 2)

Genes annotated directly: involved in, IBA (38):
cga, deptor, deptorl, gnb1, gnb3, gnb4, gphb5, grk3, hcar1, hcar2, LOC100144286, LOC100489056, LOC100490939, LOC100497987, LOC101733670, npb, npw, opn7a, pik3r5, pik3r6, plcb1, plcb2, prex1, prex2, ramp1,
ramp2, rgs7bp, rgs9bp, rgs9bp-c, rgs9bpl, ric8b, stk32a, stk32b, stk32c, tafa5, tpra1, tshb, XB1010847 [provisional]

Further genes annotated to more specific terms (88):
- adcy1 (adenylate cyclase 1 (brain))
- adcy4 (adenylate cyclase 4)
- adcy5 (adenylate cyclase 5)
- adcy6 (adenylate cyclase 6)
- adcy7 (adenylate cyclase 7)
- adcy8 (adenylate cyclase 8 (brain))
- adcy9 (adenylate cyclase 9)
- adcyap1 (adenylate cyclase activating polypeptide 1 (pituitary))
- adm (adrenomedullin)
- agrp (agouti related neuropeptide)
- agt (angiotensinogen)
- agtrap (angiotensin 2 receptor associated protein)
- apela (apelin receptor early endogenous ligand)
- bcar3 (BCAR3, NSP family adaptor protein)
- calcb (calcitonin-related polypeptide beta)
- calhm4 (calcium homeostasis modulator family member 4)
- cdyl2 (chromodomain Y like 2)
- crh (corticotropin releasing hormone)
- crh.2 (corticotropin releasing hormone gene 2)
- dgka (diacylglycerol kinase alpha)
- dgkb (diacylglycerol kinase beta)
- dgkd (diacylglycerol kinase delta)
- dgke (diacylglycerol kinase epsilon)
- dgkh (diacylglycerol kinase, eta)
- dgki (diacylglycerol kinase, iota)
- dgkk (diacylglycerol kinase kappa)
- dgkq (diacylglycerol kinase theta)
- dgkz (diacylglycerol kinase, zeta)
- dnajc27 (DnaJ heat shock protein family (Hsp40) member C27)
- foxc1 (forkhead box C1)
- fshb (follicle stimulating hormone subunit beta)
- gal (galanin/GMAP prepropeptide)
- gcg (glucagon)
- gnb5 (guanine nucleotide binding protein (G protein), beta 5)
- grp (gastrin releasing peptide)
- hcrt (hypocretin (orexin) neuropeptide precursor)
- homer1 (homer scaffold protein 1)
- homer2 (homer scaffold protein 2)
- homer3 (homer scaffold protein 3)
- lhb (luteinizing hormone subunit beta)
- lmbrd2 (LMBR1 domain containing 2)
- LOC100493728 (serine/threonine-protein kinase N1-like)
- LOC101734328 (serine/threonine-protein kinase N1)
- LOC101735190
- LOC108647353 (cAMP-dependent protein kinase catalytic subunit gamma-like)
- LOC108648321 (serine/threonine-protein kinase N1-like)
- LOC116407785 (serine/threonine-protein kinase N2-like)
- LOC116408593 (serine/threonine-protein kinase N1-like)
- LOC116408821 (cyclic AMP receptor-like protein A)
- LOC116411693 (tachykinin-like peptide)
- LOC116412276
- mfsd2b (major facilitator superfamily domain-containing protein 2b)
- mpl (MPL proto-oncogene, thrombopoietin receptor)
- nmb (neuromedin B)
- nmu (neuromedin U)
- npff (neuropeptide FF-amide peptide precursor)
- nppb (natriuretic peptide B)
- nps (neuropeptide S)
- npvf (neuropeptide VF precursor)
- npy (neuropeptide Y)
- palm (paralemmin)
- pdyn (prodynorphin)
- penk (proenkephalin)
- pik3cg (phosphatidylinositol-4,5-bisphosphate 3-kinase catalytic subunit gamma)
- pnoc (prepronociceptin)
- poc1b (POC1 centriolar protein B)
- prkaca (protein kinase, cAMP-dependent, alpha catalytic subunit)
- prkacb (protein kinase cAMP-activated catalytic subunit beta)
- prkar1a (protein kinase cAMP-dependent type I regulatory subunit alpha)
- prkar1b (protein kinase, cAMP-dependent, regulatory subunit type I beta)
- prkar2a (protein kinase, cAMP-dependent, regulatory subunit type II alpha)
- prkar2b (protein kinase, cAMP-dependent, regulatory subunit type II beta)
- prkd1 (protein kinase D1)
- prkd3 (protein kinase D3)
- prkx (protein kinase cAMP-dependent X-linked catalytic subunit)
- prtg (protogenin)
- psap (prosaposin (variant Gaucher disease and variant metachromatic leukodystrophy))
- pthlh (parathyroid hormone-like hormone)
- qrfp (pyroglutamylated RFamide peptide)
- rgs9 (regulator of G-protein signaling 9)
- scg5 (secretogranin V)
- sh2b3 (SH2B adaptor protein 3)
- spns2 (spinster homolog 2)
- tac1 (tachykinin precursor 1)
- tac3 (tachykinin precursor 3)
- tgm2 (transglutaminase 2)
- tmem116 (transmembrane protein 116)
- wbp1l (WW domain binding protein 1 like)

GO term: G protein-coupled receptor signaling pathway
The series of molecular signals initiated by a ligand binding to its receptor, in which the activated receptor promotes the exchange of GDP for GTP on the alpha-subunit of an associated heterotrimeric G-protein complex. The GTP-bound activated alpha-G-protein then dissociates from the beta- and gamma-subunits to further transmit the signal within the cell. The pathway begins with receptor-ligand interaction, and ends with regulation of a downstream cellular process. The pathway can start from the plasma membrane, Golgi or nuclear membrane.
Identifier: GO:0007186
Synonyms: G protein coupled receptor protein signaling pathway; G protein coupled receptor protein signalling pathway; G-protein coupled receptor protein signal transduction; G-protein coupled receptor protein signaling pathway; G-protein coupled receptor signalling pathway; G-protein-coupled receptor protein signalling pathway
Parent terms: is a signal transduction
Child terms with annotated genes: sphingosine-1-phosphate receptor signaling pathway (5); G protein-coupled receptor signaling pathway, coupled to cyclic nucleotide second messenger (31); adenylate cyclase-modulating G protein-coupled receptor signaling pathway (162); phospholipase C-activating G protein-coupled receptor signaling pathway (68); G protein-coupled dopamine receptor signaling pathway (13); G protein-coupled acetylcholine receptor signaling pathway (20); G protein-coupled glutamate receptor signaling pathway (11); tachykinin receptor signaling pathway (3); neuropeptide signaling pathway (66); G protein-coupled purinergic receptor signaling pathway (8); G protein-coupled opioid receptor signaling pathway (3); angiotensin-activated signaling pathway (2); follicle-stimulating hormone signaling pathway (2); luteinizing hormone signaling pathway (2); apelin receptor signaling pathway (2); chemokine-mediated signaling pathway (6); thrombin-activated receptor signaling pathway (6); adrenergic receptor signaling pathway (21); endothelin receptor signaling pathway (4); calcitonin family receptor signaling pathway (1); G protein-coupled serotonin receptor signaling pathway (9); Rho-activating G protein-coupled receptor signaling pathway (1)
